microRNA set: regulation of spindle assembly (GO:0090169)
Species: Mus musculus
Database: miEAA, GO Annotations indirect mature

microRNAs (5):
- mmu-miR-1199-5p
- mmu-miR-15a-5p
- mmu-miR-34b-5p
- mmu-miR-669n
- mmu-miR-9-5p
